Organism: Xenopus tropicalis
Source: Alliance of Genome Resources disease annotations
Evidence codes: IEA electronic annotation

Associated genes (1):
- pura (purine-rich element binding protein A): implicated via orthology, IEA based on PURA (Hsa)

Disease: autosomal dominant intellectual developmental disorder 31
An autosomal dominant intellectual developmental disorder that has material basis in an autosomal dominant mutation of the PURA gene on chromosome 5q31.3.
Identifier: DOID:0070061
Synonyms: autosomal dominant mental retardation 31; autosomal dominant non-syndromic intellectual disability 31; GLOBAL DEVELOPMENTAL DELAY-VISUAL ANOMALIES-PROGRESSIVE CEREBELLAR ATROPHY-TRUNCAL HYPOTONIA SYNDROME; MRD31; NEDRIHF; neurodevelopmental disorder with neonatal respiratory insufficiency, hypotonia, and feeding difficulties
Parent terms: is a autosomal dominant intellectual developmental disorder
